Organism: Homo sapiens
Source: Probes & Drugs

Targets (5):
- HCK (HCK proto-oncogene, Src family tyrosine kinase): biochemical pActivity 5.64
- BTK (Bruton tyrosine kinase): covalent; biochemical pActivity 7.2; cellular pActivity 6.5
- SRC (SRC proto-oncogene, non-receptor tyrosine kinase): biochemical pActivity 5.77
- BMX (BMX non-receptor tyrosine kinase): biochemical pActivity 8.24
- BLK (BLK proto-oncogene, Src family tyrosine kinase): biochemical pActivity 7.45

Compound: PD235470
